MIDAZOLAM
Homo sapiens, Enrichr library DGIdb Drug Targets 2024

Set type: protein targets of a drug or compound
Resource: https://dgidb.org/

Genes (32):
- GABRG1 (gamma-aminobutyric acid type A receptor subunit gamma1)
- GABRR2 (gamma-aminobutyric acid type A receptor subunit rho2)
- GABRA4 (gamma-aminobutyric acid type A receptor subunit alpha4)
- CYP2B6 (cytochrome P450 family 2 subfamily B member 6)
- GABRA6 (gamma-aminobutyric acid type A receptor subunit alpha6)
- BRD2 (bromodomain containing 2)
- GABRA5 (gamma-aminobutyric acid type A receptor subunit alpha5)
- CXCL8 (C-X-C motif chemokine ligand 8)
- TPM3 (tropomyosin 3)
- PTH (parathyroid hormone)
- CREBBP (CREB binding lysine acetyltransferase)
- BRDT (bromodomain testis associated)
- GABRA3 (gamma-aminobutyric acid type A receptor subunit alpha3)
- TGM2 (transglutaminase 2)
- BRD4 (bromodomain containing 4)
- GABRD (gamma-aminobutyric acid type A receptor subunit delta)
- GABRA2 (gamma-aminobutyric acid type A receptor subunit alpha2)
- GABRR1 (gamma-aminobutyric acid type A receptor subunit rho1)
- GABRQ (gamma-aminobutyric acid type A receptor subunit theta)
- CYP3A4 (cytochrome P450 family 3 subfamily A member 4)
- GABRP (gamma-aminobutyric acid type A receptor subunit pi)
- GABRB1 (gamma-aminobutyric acid type A receptor subunit beta1)
- GABRR3 (gamma-aminobutyric acid type A receptor subunit rho3)
- BRD3 (bromodomain containing 3)
- GABRB2 (gamma-aminobutyric acid type A receptor subunit beta2)
- GABRG2 (gamma-aminobutyric acid type A receptor subunit gamma2)
- GABRA1 (gamma-aminobutyric acid type A receptor subunit alpha1)
- UGT1A4 (UDP glucuronosyltransferase family 1 member A4)
- GABRG3 (gamma-aminobutyric acid type A receptor subunit gamma3)
- VDR (vitamin D receptor)
- GABRB3 (gamma-aminobutyric acid type A receptor subunit beta3)
- GABRE (gamma-aminobutyric acid type A receptor subunit epsilon)
